negative regulation of protein localization to adherens junction
Caenorhabditis elegans, Gene Ontology annotations

Any process that stops, prevents or reduces the frequency, rate or extent of protein localization to adherens junction. An adherens junction is a cell-cell junction composed of the epithelial cadherin-catenin complex at which the cytoplasmic face of the plasma membrane is attached to actin filaments.

Identifier: GO:1904703
Synonyms: down regulation of protein localisation in cell-cell adherens junction; down regulation of protein localisation to cell-cell adherens junction; down regulation of protein localization in cell-cell adherens junction; down regulation of protein localization to cell-cell adherens junction; down-regulation of protein localisation in cell-cell adherens junction; down-regulation of protein localisation to cell-cell adherens junction
Parent terms: is a negative regulation of protein localization to cell-cell junction; is a regulation of protein localization to adherens junction
Regulates: negatively regulates protein localization to adherens junction
Aspect: biological process
Evidence codes: IEA electronic annotation; IGI genetic interaction

Genes annotated directly (2):
- toca-1 (Transducer of Cdc42-dependent actin assembly protein 1 homolog): involved in, IGI with toca-2 PMID:19798448; IEA
- toca-2 (Transducer of Cdc42-dependent actin assembly protein 2 homolog): involved in, IGI with toca-1 PMID:19798448; IEA
